# ZNF165 (zinc finger protein 165)

Organism: Homo sapiens
Source: ChEA3 tissue library, heart
Content: genes co-expressed with the factor in samples of this tissue

Co-expressed genes (300):
CLDN7 TUBB2B PALM3 RTBDN CAPG GRM4 DPEP3 SPINT1 CRB3 PTPRN HMGA1 FBXL16 GRB7 SMIM24 SOX15 EPHA1 CLDN3 C1QL2 NUDT15 LYPD3 MAGEB17 CRYBG2 FBXO2 ZIC2 ANO9
LSR SEPHS1 PADI3 DENND1C AP1M2 FKBP1B CD164L2 GAL FAM131B GPR143 SLC32A1 TMEM132D CORO2A RTN4R BARX1 ST14 SNCB HLA-G VGF ZNF581 UNC5A HTR2C ETV4 GARIN1B KREMEN2
C1orf94 ELMO3 EPHX3 ADGRG5 PKP3 KRTCAP3 CLDN6 AADACL3 MATK PRSS8 UPP1 DBNDD1 SUSD3 LMTK3 ARHGAP40 STX3 CYP2S1 KDF1 ACTG1 PYDC1 PYY RAB38 SYT5 CARMIL2 FGF4
SFN AC104131.1 GNG4 CKMT1A C19orf84 CPNE9 CHRNA9 EBI3 TMPRSS11E F2RL1 ABRACL RTP1 ENO2 CKMT1B C7orf57 MROH3P SEMG1 ANKRD33 GDAP1L1 SLC4A11 KLC3 LLNLF-173C4.2 RPL39L CDH1 LARGE2
PLAU CBLC NECAB2 AEN GRHL3 RPL8 CRMP1 ZFP42 STMN4 POU2F3 BRSK2 CCDC92B UBBP4 MAB21L4 RHOV RESP18 INA KLK8 PSRC1 CALB1 P2RX2 RPS6KA1 FCHO1 TTC9 OCIAD2
TUBB2A PKMYT1 CDC42BPG VSIG10L KIF21B GAPDHP63 BAIAP3 METTL27 BCL2L12 TOP1MT SOX14 TUBB3 KCNQ2 RCE1 FBL ANKRD24 FOXH1 GRIK5 TMEM125 FOXA3 POU3F1 GRIK4 SSC4D LPAR2 TESMIN
SEMA6A KCNF1 TKT HSD17B14 CKS2 RASAL1 SNRPA GAPDHP44 DPPA2 GUCA1A TRBC2 FOXB1 GABRQ UTP18 RP11-104D3.2 EEF1A1P17 TCERG1L VRTN AF165138.7 NUDT10 CDC20 RP11-627K11.1 SOCS1 RP11-44N17.1 RASGEF1A
SERPINB9 C19orf33 GABRA5 EPCAM RNASEH2A LTB CCNE1 HPDL NANOGP8 TLX3 ECEL1 CPSF4 ARHGEF16 SLC7A10 BBC3 KLHL17 RDH8 B3GAT1 CHGA GAPDHP65 FGF19 GAP43 TERT GALNT3 LPO
RBM46 KLK13 LSM2 MAP7 GABRD KIF5C VSTM2B SNRPB NPAS1 SULT4A1 PDE6G GLIPR1L1 CNIH2 NKX1-2 NLRP7 ORAI1 PLEKHG6 KIF5A ENTPD2 CD19 MEIOB PRKCZ EEF1A1P38 SP5 LHFPL4
LGALS7B TUBB2BP1 ESRP2 PRKCG TMPRSS2 KLK6 EEF1A1P12 EEF1A1P6 RAX CFAP95 SPATA16 GNPDA1 GPR160 PIPOX PAK1 TBXT ATP8B3 CLN8 ACTBP2 GAL3ST1 NUDT1 EEIG1 MAST1 PYCARD RHEBL1
CDCA5 LIMD2 CLMB POU5F1 CDCA8 DRAXIN CACNG7 MAGEA2B EEF1A1P7 PMAIP1 PRELID1 CILP2 RPS2 RELL2 IL11 ESPN SYT6 NYAP1 EEF1A1 CENPH TGIF1 EEF1A1P15 RP11-240B13.2 LCK TAC1
NLE1 ACTB CDK7 EEF1A1P24 TPSP2 NLRP2 RP11-759L5.2 CARMIL3 MIS18A CCT4 KRT75 KLRG2 KDM2B KIF1A PHC1 CDX4 PIMREG HTR3A RND2 CYP26A1 DRD4 TRIP6 DSCC1 RAB25 HMGB3
